NTM (Homo sapiens): relations recorded in curated interaction databases

NTM interacts with APP (BioGRID) [PMID 21832049]; C19orf47 (IntAct/BioGRID) [PMID 25416956]; CALR (IntAct/BioGRID) [PMID 26186194, 28514442, 33961781]; CCKBR (IntAct/BioGRID) [PMID 25416956]; DDX27 (IntAct/BioGRID) [PMID 30021884]; DGUOK (IntAct/BioGRID) [PMID 26186194, 28514442, 33961781]; EFEMP2 (IntAct/BioGRID) [PMID 32296183]; FBXO2 (IntAct/BioGRID) [PMID 26186194, 28514442, 33961781]; GPM6A (BioGRID) [PMID 33961781]; HAX1 (IntAct/BioGRID) [PMID 26186194, 28514442, 33961781]; HSPA1A (BioGRID) [PMID 32687490]; HSPA1B (BioGRID) [PMID 32687490]; HSPA7 (BioGRID) [PMID 32687490]; HTT (IntAct) [PMID 17500595]; KRTAP1-1 (IntAct/BioGRID) [PMID 32296183]; KRTAP3-2 (IntAct/BioGRID) [PMID 25416956, 31515488]; KRTAP5-9 (IntAct/BioGRID) [PMID 25416956]; KRTAP9-3 (IntAct/BioGRID) [PMID 32296183]; LHB (IntAct/BioGRID) [PMID 32296183]; LINGO1 (IntAct/BioGRID) [PMID 32296183]; LSAMP (IntAct/BioGRID) [PMID 21982860]; MAPT (IntAct) [PMID 35063084]; MRPL12 (IntAct/BioGRID) [PMID 32296183]; NBPF19 (BioGRID) [PMID 32296183]; NEGR1 (IntAct/BioGRID) [PMID 21982860].
NTM interacts with NOTCH2NLA (BioGRID) [PMID 32296183]; NOTCH2NLC (IntAct) [PMID 32296183]; NUFIP1 (IntAct/BioGRID) [PMID 26186194, 28514442, 33961781]; OPCML (IntAct/BioGRID) [PMID 26186194, 28514442, 33961781]; OTX1 (IntAct) [PMID 32296183]; P4HB (IntAct/BioGRID) [PMID 32296183]; PAX4 (BioGRID) [PMID 32296183]; PDIA5 (BioGRID) [PMID 26186194]; QRFPR (IntAct/BioGRID) [PMID 32296183]; SPRY1 (IntAct/BioGRID) [PMID 32296183]; TBCC (BioGRID) [PMID 33961781]; TRIM67 (BioGRID) [PMID 36215168]; TRPV2 (IntAct) [PMID 29719613]; VWC2 (IntAct/BioGRID) [PMID 32296183].